Organism: Macaca mulatta
Source: Gene Ontology annotations
Aspect: biological process
Evidence codes: IEA electronic annotation

Genes annotated directly: involved in, IEA (4):
- ERBB4 (erb-b2 receptor tyrosine kinase 4)
- IRF6 (interferon regulatory factor 6)
- LATS1 (large tumor suppressor kinase 1)
- ZNF703 (zinc finger protein 703)

Further genes annotated to more specific terms (2):
FOXB1, ID2

GO term: mammary gland epithelial cell differentiation
The process in which a relatively unspecialized epithelial cell becomes a more specialized epithelial cell of the mammary gland.
Identifier: GO:0060644
Parent terms: is a epithelial cell differentiation; part of mammary gland epithelium development
Child terms with annotated genes: epithelial cell differentiation involved in mammary gland alveolus development (2)
